Structure: liver (part 5 of 12)
Species: Mus musculus
Database: Alliance of Genome Resources curated wild-type expression
Identifier: EMAPA:16846
Parent terms: is a organ; part of liver and biliary system
Child terms with annotated genes: hepatic duct intrahepatic part (1); liver parenchyma (84); liver lobe (445); liver vasculature (43); biliary ductule (1)
Aspect: anatomical structure

Genes expressed here, continued:
- Galnt18: (TS22, RNA in situ) PMID:14681479
- Galp: (TS28, knock-in reporter) PMID:24194600
- Gamt: (TS25, RT-PCR) PMID:34702858; (TS28, RT-PCR) PMID:34702858; 4 more
- Gan: (TS28, western) PMID:21486449
- Ganab: (TS22, RNA in situ) PMID:14681479
- Gapdh (glyceraldehyde-3-phosphate dehydrogenase): (TS19, RT-PCR) PMID:19998061; (TS24, RT-PCR) PMID:19998061; 9 more
- Gapdhs: (TS25, RT-PCR) PMID:27215380
- Gars1: (TS22, RNA in situ) PMID:14681479
- Gart: (TS28, RT-PCR) PMID:12466854; (TS22, RNA in situ) PMID:14681479; 1 more
- Gas1: (TS22, RNA in situ) PMID:14681479; (TS28, RT-PCR)
- Gas5: (TS22, RNA in situ) PMID:14681479
- Gas6: (TS28, knock-in reporter) PMID:24194600
- Gata1: (TS21, immunohistochemistry) PMID:11301191; (TS21, RT-PCR) PMID:14697368; 34 more
- Gata2: (TS19, knock-in reporter) PMID:16461905; (TS28, RT-PCR) PMID:9452491; 8 more
- Gata3: (TS22, RNA in situ) PMID:14681479; (TS19, RNA in situ) PMID:7956841; 1 more
- Gata3un: (TS28, RT-PCR) PMID:28819115
- Gata4: (TS28, immunohistochemistry) PMID:20041118; (TS21, RNA in situ) PMID:8660897; 10 more
- Gata5: (TS28, knock-in reporter) PMID:24194600
- Gata6: (TS17, RNA in situ) PMID:20059953; (TS17, RNA in situ) PMID:24146773; 6 more
- Gata6os: (TS20, RT-PCR) PMID:24939938; (TS28, RT-PCR) PMID:24939938
- Gatad1: (TS28, northern) PMID:12062807
- Gatd3a: (TS28, RT-PCR) PMID:12466854; (TS22, RNA in situ) PMID:12466854
- Gba1: (TS22, RNA in situ) PMID:14681479; (TS27, RNA in situ) PMID:11749048; 2 more
- Gba2: (TS24, RNA in situ) PMID:15226823
- Gbe1 (1,4-alpha-glucan branching enzyme 1): (TS28, western) PMID:21856731; (TS28, RT-PCR) PMID:17937387; 1 more
- Gbp2: (TS22, RNA in situ) PMID:14681479
- Gc: (TS20, RT-PCR) PMID:20376577; (TS28, knock-in reporter) PMID:24194600
- Gcat: (TS22, RNA in situ) PMID:14681479; (TS28, western) PMID:29323231; 3 more
- Gcdh: (TS28, RT-PCR)
- Gcg: (TS25, RT-PCR) PMID:12702762
- Gcgr: (TS28, northern) PMID:9525910; (TS28, northern) PMID:8156917; 7 more
- Gch1: (TS22, RNA in situ) PMID:14681479
- Gck: (TS22, RNA in situ) PMID:17626619; (TS25, RT-PCR) PMID:37545422; 10 more
- Gclc: (TS28, RT-PCR) PMID:10421798; (TS24, RNA in situ) PMID:11933164; 10 more
- Gclm: (TS16, RNA in situ) PMID:11933164; (TS24, RNA in situ) PMID:11933164; 3 more
- Gcn1: (TS22, RT-PCR) PMID:32324833; (TS26, RT-PCR) PMID:32324833
- Gcnt1 (glucosaminyl (N-acetyl) transferase 1, core 2): (TS22, RNA in situ) PMID:14681479
- Gcsam: (TS28, RT-PCR)
- Gcsh: (TS22, RNA in situ) PMID:14681479
- Gdap2: (TS28, northern) PMID:10217254
- Gdf1 (growth differentiation factor 1): (TS23, immunohistochemistry) PMID:34880251; (TS25, immunohistochemistry) PMID:34880251; 5 more
- Gdf15: (TS24, RT-PCR) PMID:10524241; (TS28, RT-PCR) PMID:10524241
- Gdf2: (TS28, knock-in reporter) PMID:24194600; (TS17, RNA in situ) PMID:30723209
- Gdf3: (TS28, northern) PMID:12787504
- Gdi1: (TS20, northern) PMID:7543319; (TS28, northern) PMID:7543319
- Gdi2: (TS22, RNA in situ) PMID:14681479; (TS28, northern) PMID:7543319; 1 more
- Gdnf: (TS28, RT-PCR); (TS28, RT-PCR) PMID:12884298; 1 more
- Gemin2: (TS19, RT-PCR) PMID:19998061; (TS17, RT-PCR) PMID:19998061; 1 more
- Get1: (TS28, knock-in reporter) PMID:24194600; (TS28, RT-PCR) PMID:12466854
- Gfap: (TS28, immunohistochemistry) PMID:15950722
- Gfi1: (TS19, RNA in situ) PMID:20516218; (TS28, RT-PCR) PMID:24013501; 1 more
- Gfi1b: (TS23, RNA in situ) PMID:21267068; (TS28, RT-PCR) PMID:24013501
- Gfod1: (TS28, knock-in reporter) PMID:24194600
- Gfod2: (TS28, RT-PCR) PMID:15537664
- Gfpt1: (TS28, knock-in reporter) PMID:24194600
- Gfra1: (TS28, northern) PMID:9452475; (TS28, RT-PCR) PMID:12884298
- Gfra2: (TS28, northern) PMID:9452475
- Gga1: (TS28, western) PMID:22291915; (TS28, RT-PCR) PMID:22291915
- Gga2 (golgi associated, gamma adaptin ear containing, ARF binding protein 2): (TS28, RT-PCR) PMID:22291915; (TS28, western) PMID:22291915
- Gga3: (TS28, western) PMID:22291915; (TS28, RT-PCR) PMID:22291915
- Ggcx (gamma-glutamyl carboxylase): (TS28, western) PMID:29321368; (TS28, RT-PCR) PMID:29321368; 6 more
- Ggnbp2: (TS28, RT-PCR) PMID:8842733
- Ggps1: (TS20, western) PMID:29444209; (TS20, RT-PCR) PMID:29444209
- Ggt1: (TS26, RT-PCR) PMID:18478268
- Ghitm: (TS22, RNA in situ) PMID:14681479; (TS28, northern) PMID:16412389
- Ghr: (TS22, RNase protection) PMID:7835269; (TS24, northern) PMID:7789316; 9 more
- Ghrh: (TS28, RT-PCR)
- Gigyf1: (TS28, northern) PMID:12771153
- Gigyf2: (TS28, northern) PMID:12771153
- Gimap8: (TS28, knock-in reporter) PMID:24194600
- Gins1: (TS28, northern) PMID:16287864; (TS22, RNA in situ) PMID:14681479; 1 more
- Gipc1: (TS28, northern) PMID:15527962; (TS27, western) PMID:10318831; 1 more
- Gipc2 (GIPC PDZ domain containing family, member 2): (TS28, western) PMID:10318831
- Gipc3: (TS28, RT-PCR) PMID:11836631
- Gja1: (TS24, RT-PCR) PMID:26517044; (TS22, RNA in situ) PMID:14681479; 1 more
- Gja10: (TS28, northern) PMID:10329667
- Gjb1: (TS21, nuclease S1) PMID:2060697; (TS19, nuclease S1) PMID:2060697; 7 more
- Gjb2: (TS28, northern) PMID:14686892; (TS27, western) PMID:29624127; 21 more
- Gjc1: (TS28, knock-in reporter) PMID:24194600
- Gjd4: (TS24, RT-PCR) PMID:15466892; (TS24, western) PMID:15466892; 1 more
- Gk: (TS28, northern) PMID:15845384; (TS27, RT-PCR) PMID:15845384; 3 more
- Gla: (TS28, RT-PCR)
- Glb1: (TS22, RNA in situ) PMID:14681479
- Glcci1: (TS24, RNA in situ) PMID:15226823
- Gldc: (TS28, RT-PCR) PMID:25736695; (TS24, RNA in situ) PMID:15226823; 1 more
- Glg1: (TS24, RNA in situ) PMID:15226823; (TS28, northern) PMID:20023171
- Gli1: (TS25, RT-PCR) PMID:19559697; (TS28, RT-PCR) PMID:19020777; 3 more
- Glipr2: (TS28, RT-PCR) PMID:33222586
- Glis1 (GLIS family zinc finger 1): (TS28, RT-PCR) PMID:21654807
- Glis3: (TS28, northern) PMID:14500813
- Glmp: (TS28, northern) PMID:11444019
- Glp1r: (TS26, RT-PCR) PMID:8156917; (TS28, RT-PCR) PMID:8156917
- Glrb: (TS22, RNA in situ) PMID:14681479
- Glrp1: (TS28, RT-PCR)
- Glrx2: (TS22, RNA in situ) PMID:14681479
- Glrx3: (TS28, northern) PMID:21575136
- Gls2: (TS22, RNA in situ) PMID:14681479
- Glud1: (TS22, RNA in situ) PMID:14681479
- Glul: (TS22, immunohistochemistry) PMID:29426940; (TS25, western) PMID:29426940; 16 more
- Glyctk: (TS22, RNA in situ) PMID:14681479
- Gm11837: (TS28, RT-PCR) PMID:29716997
- Gm12606: (TS21, RT-PCR) PMID:29209359
- Gm12678: (TS28, RT-PCR) PMID:29716997
- Gm12680: (TS28, RT-PCR) PMID:29716997
- Gm12962: (TS28, RT-PCR) PMID:29716997
- Gm12999: (TS28, RT-PCR) PMID:29716997
- Gm13855: (TS28, RT-PCR) PMID:29716997
- Gm15318: (TS28, RT-PCR) PMID:29716997
- Gm16010: (TS28, RT-PCR) PMID:29716997
- Gm16163: (TS28, RT-PCR) PMID:29716997
- Gm16310: (TS28, RT-PCR) PMID:29716997
- Gm17501 (predicted gene, 17501): (TS28, RT-PCR) PMID:29716997
- Gm19656: (TS28, RT-PCR) PMID:34861058
- Gm19705: (TS28, RT-PCR) PMID:34002693; (TS26, RT-PCR) PMID:34002693; 3 more
- Gm20186: (TS22, RNA in situ) PMID:14681479
- Gm20544: (TS25, RT-PCR) PMID:36134711; (TS28, RT-PCR) PMID:36134711
- Gm20634: (TS28, RT-PCR) PMID:29716997
- Gm26922: (TS27, northern) PMID:19264764
- Gm2a: (TS28, northern) PMID:7980537; (TS28, northern) PMID:7713516
- Gm30263: (TS28, RT-PCR) PMID:23040067
- Gm40264 (predicted gene, 40264): (TS28, RT-PCR) PMID:28335007
- Gm41584: (TS28, RT-PCR) PMID:23040067
- Gm42375: (TS28, RT-PCR) PMID:32987105
- Gm43190: (TS28, RT-PCR) PMID:29716997
- Gm44934: (TS28, RT-PCR) PMID:34861058
- Gm45188: (TS28, RT-PCR) PMID:34861058
- Gm773 (predicted gene 773): (TS28, RT-PCR) PMID:34326397
- Gmcl1: (TS28, northern) PMID:10448096
- Gmfb: (TS20, RNA in situ) PMID:11435704; (TS22, RT-PCR) PMID:11435704; 1 more
- Gmfg: (TS28, northern) PMID:16873721; (TS22, RT-PCR) PMID:11435704
- Gmnn: (TS23, RT-PCR) PMID:18650381; (TS28, western) PMID:16924111; 7 more
- Gmppa: (TS28, northern) PMID:24035193
- Gmppb: (TS22, RNA in situ) PMID:14681479
- Gmpr: (TS23, RNA in situ) PMID:21267068; (TS22, RNA in situ) PMID:14681479
- Gmps: (TS22, RNA in situ) PMID:14681479
- Gnai2: (TS22, RNA in situ) PMID:14681479; (TS24, RNA in situ) PMID:15226823
- Gnao1: (TS28, western) PMID:10480904
- Gnas: (TS28, RT-PCR) PMID:20427744
- Gnat3: (TS28, RT-PCR) PMID:24367558
- Gnb1: (TS28, RT-PCR); (TS28, RT-PCR) PMID:24367558; 1 more
- Gnb1l: (TS28, northern) PMID:11350118; (TS28, RT-PCR) PMID:14614146
- Gnb2: (TS27, RT-PCR) PMID:20186915
- Gnb3: (TS27, RT-PCR) PMID:20186915; (TS28, RT-PCR) PMID:24367558
- Gnb4 (guanine nucleotide binding protein (G protein), beta 4): (TS27, RT-PCR) PMID:20186915
- Gnb5: (TS27, RT-PCR) PMID:20186915
- Gne: (TS28, northern) PMID:10103025; (TS27, RT-PCR) PMID:23266873; 5 more
- Gng13: (TS28, RT-PCR) PMID:24367558
- Gnmt: (TS25, RT-PCR) PMID:34702858; (TS28, western) PMID:17937387; 10 more
- Gnpat: (TS27, northern) PMID:11171065; (TS28, northern) PMID:11171065; 3 more
- Gnpda1: (TS28, northern) PMID:10964516
- Gnpnat1 (glucosamine-phosphate N-acetyltransferase 1): (TS22, RNA in situ) PMID:14681479
- Gnptg: (TS28, RT-PCR) PMID:15716021; (TS28, northern) PMID:15716021
- Golga5: (TS21, western) PMID:28509431
- Golga7 (golgin A7): (TS28, knock-in reporter) PMID:24194600
- Golph3: (TS19, RT-PCR) PMID:9021147
- Got1: (TS22, RNA in situ) PMID:14681479
- Got2: (TS17, RNA in situ); (TS22, RNA in situ) PMID:14681479; 1 more
- Gp1ba: (TS20, RT-PCR) PMID:16757682
- Gp5: (TS17, immunohistochemistry) PMID:25995324; (TS21, immunohistochemistry) PMID:25995324
- Gp6 (glycoprotein 6 platelet): (TS24, RNA in situ) PMID:10961879; (TS22, RNA in situ) PMID:10961879; 4 more
- Gp9: (TS20, RT-PCR) PMID:16757682
- Gpam: (TS22, RNA in situ) PMID:14681479; (TS28, RT-PCR) PMID:14662765
- Gpat4: (TS28, northern) PMID:16449762
- Gpc1: (TS28, northern) PMID:7657705
- Gpc3 (glypican 3): (TS22, RT-PCR) PMID:22497843; (TS21, RT-PCR) PMID:22497843; 13 more
- Gpc4: (TS28, northern) PMID:7657705
- Gpc6: (TS19, RNA in situ) PMID:10480909; (TS21, RNA in situ) PMID:10480909
- Gpd1: (TS22, RNA in situ) PMID:14681479
- Gpd2: (TS22, RNA in situ) PMID:14681479
- Gpi1: (TS25, RT-PCR) PMID:27215380; (TS22, RNA in situ) PMID:14681479; 1 more
- Gpld1: (TS28, RT-PCR) PMID:15946906; (TS28, western) PMID:15946906; 1 more
- Gpn2: (TS23, RNA in situ) PMID:21267068
- Gpr12: (TS24, RNA in situ) PMID:12574419
- Gpr139: (TS28, RT-PCR) PMID:16378626
- Gpr142: (TS20, RNA in situ) PMID:16378626; (TS28, RT-PCR) PMID:16378626; 1 more
- Gpr151: (TS28, RT-PCR); (TS28, northern) PMID:15111018
- Gpr155: (TS28, RT-PCR) PMID:20537985
- Gpr19: (TS28, RT-PCR)
- Gpr20: (TS28, knock-in reporter) PMID:24194600
- Gpr34: (TS28, RT-PCR) PMID:16338117
- Gpr37: (TS28, RT-PCR); (TS24, RNA in situ) PMID:15226823
- Gpr6: (TS28, northern) PMID:14592418; (TS28, RT-PCR)
- Gpr65: (TS28, RT-PCR)
- Gpr75: (TS28, RT-PCR) PMID:17001303
- Gpr88 (G-protein coupled receptor 88): (TS22, RNA in situ) PMID:14681479
- Gprc5a: (TS28, northern) PMID:15677768
- Gprc5b: (TS28, RT-PCR) PMID:15677768
- Gprc5c: (TS28, northern) PMID:15677768
- Gprc5d: (TS28, RT-PCR) PMID:15677768
- Gprc6a: (TS28, knock-in reporter) PMID:24194600; (TS28, RT-PCR) PMID:15816861
- Gps1: (TS24, RNA in situ) PMID:15226823; (TS26, western) PMID:15183309
- Gpsm2: (TS28, northern) PMID:12571286; (TS28, western) PMID:12571286
- Gpt: (TS28, knock-in reporter) PMID:24194600
- Gpt2: (TS22, RNA in situ) PMID:14681479
- Gpx1: (TS24, northern) PMID:8165054; (TS24, RNA in situ) PMID:15789223; 15 more
- Gpx2: (TS21, RNA in situ) PMID:21323725; (TS25, RNA in situ) PMID:21323725; 4 more
- Gpx3: (TS22, RNA in situ) PMID:14681479; (TS22, RNA in situ) PMID:21948268; 12 more
- Gpx4: (TS28, western) PMID:25313597; (TS20, RNA in situ) PMID:16458079; 10 more
- Gpx6: (TS22, RNA in situ) PMID:14681479
- Gramd1c: (TS23, RNA in situ) PMID:21267068
- Grap: (TS28, RT-PCR) PMID:30610177
- Grap2: (TS28, western) PMID:9857184; (TS23, RNA in situ) PMID:21267068
- Grb10: (TS22, knock-in reporter) PMID:12829789; (TS27, northern) PMID:12829789; 4 more
- Grb14: (TS22, immunohistochemistry) PMID:39343875
- Grb2: (TS28, northern) PMID:7689150; (TS25, RNA in situ) PMID:7689150; 2 more
- Grb7: (TS28, western) PMID:39343875; (TS22, immunohistochemistry) PMID:39343875; 2 more
- Greb1: (TS24, RNA in situ) PMID:15226823
- Greb1l (growth regulation by estrogen in breast cancer-like): (TS24, RNA in situ) PMID:29100091
- Grhpr: (TS22, RNA in situ) PMID:14681479
- Gria2: (TS28, RT-PCR)
- Grid1: (TS28, RT-PCR)
- Grik5: (TS28, RT-PCR)
- Grk2: (TS19, RNA in situ) PMID:11044616
- Grk5: (TS28, knock-in reporter); (TS28, northern) PMID:10506199; 1 more
- Grk6: (TS28, northern) PMID:10506199
- Grm3: (TS28, RT-PCR)
- Grm8: (TS28, RT-PCR)
- Grn: (TS24, RNA in situ) PMID:12889069
- Grsf1: (TS28, RT-PCR) PMID:18593884
- Grtp1: (TS28, northern) PMID:11564724; (TS28, RT-PCR) PMID:11564724
- Gsdmd: (TS28, northern) PMID:17350798
- Gsdme: (TS28, RT-PCR); (TS28, northern) PMID:8649829
- Gsk3a: (TS25, RT-PCR) PMID:27215380
- Gsk3b: (TS28, knock-in reporter); (TS23, western) PMID:21690373; 13 more
- Gskip: (TS28, RT-PCR) PMID:26582204; (TS26, western) PMID:26582204; 1 more
- Gsn: (TS25, western) PMID:9819354; (TS22, RT-PCR) PMID:16894625; 4 more
- Gss: (TS22, RNA in situ) PMID:14681479; (TS23, RNA in situ) PMID:21267068
- Gsta1: (TS22, RNA in situ) PMID:14681479
- Gsta13: (TS22, RNA in situ) PMID:14681479
- Gsta2: (TS22, RNA in situ) PMID:14681479
- Gsta3: (TS22, RNA in situ) PMID:14681479
- Gsta4: (TS23, RNA in situ) PMID:21267068; (TS22, RNA in situ) PMID:14681479
- Gstm1: (TS28, RT-PCR) PMID:42019360; (TS27, RT-PCR) PMID:42019360; 8 more
- Gstm2: (TS22, RNA in situ) PMID:14681479
- Gstm4: (TS22, RNA in situ) PMID:14681479
- Gstm5: (TS22, RNA in situ) PMID:14681479; (TS23, RNA in situ) PMID:21267068
- Gstm6: (TS21, RT-PCR) PMID:19098141
- Gstm7: (TS23, RNA in situ) PMID:21267068; (TS22, RNA in situ) PMID:14681479
- Gsto2: (TS22, RNA in situ) PMID:14681479
- Gstp1 (glutathione S-transferase, pi 1): (TS22, RNA in situ) PMID:14681479
- Gstp2: (TS22, RNA in situ) PMID:14681479
- Gstt1: (TS22, RNA in situ) PMID:14681479
- Gstt2: (TS28, RT-PCR)
- Gstz1: (TS22, RNA in situ) PMID:14681479
- Gtf2a1: (TS28, RT-PCR) PMID:16412700
- Gtf2h2: (TS23, RNA in situ) PMID:21267068; (TS22, RNA in situ) PMID:14681479
- Gtf2i: (TS28, RT-PCR) PMID:19111598; (TS18, immunohistochemistry) PMID:20642858; 3 more
- Gtf2ird1: (TS20, immunohistochemistry) PMID:12971990; (TS23, immunohistochemistry) PMID:12971990; 9 more
- Gtf3c2: (TS22, RNA in situ) PMID:14681479
- Gtsf1l: (TS28, RT-PCR) PMID:17919994
- Gucy1a1: (TS22, RNA in situ) PMID:14681479; (TS23, RNA in situ) PMID:21267068
- Gucy1b1: (TS22, RNA in situ) PMID:14681479; (TS23, RNA in situ) PMID:21267068
- Gucy2c: (TS28, northern) PMID:8780725
- Gucy2g: (TS28, RT-PCR) PMID:14713286
- Guk1: (TS22, RNA in situ) PMID:14681479
- Gulo: (TS28, RT-PCR) PMID:33549889; (TS27, RT-PCR) PMID:33549889; 2 more
- Gusb: (TS22, RNA in situ) PMID:14681479
- Gypa: (TS21, RT-PCR) PMID:19210546
- Gys1: (TS23, RT-PCR) PMID:16288022; (TS21, RT-PCR) PMID:16288022; 3 more
- Gys2 (glycogen synthase 2): (TS24, western) PMID:18165236; (TS28, RT-PCR) PMID:17937387; 2 more
- Gzf1: (TS28, northern) PMID:14522971
- H13: (TS28, northern) PMID:12972007; (TS28, RT-PCR) PMID:16730383; 7 more
- H19: (TS25, RT-PCR) PMID:26801864; (TS25, RT-PCR) PMID:28178526; 31 more
- H19os: (TS25, RT-PCR) PMID:18794369; (TS28, RT-PCR) PMID:18794369; 1 more
- H1f10: (TS21, immunohistochemistry) PMID:28766996
- H2-Ab1: (TS28, RT-PCR) PMID:31202927
- H2-D1: (TS22, RT-PCR) PMID:18416856; (TS28, RT-PCR); 1 more
- H2-DMa: (TS28, RT-PCR)
- H2-DMb1: (TS28, RT-PCR)
- H2-K1: (TS22, RT-PCR) PMID:18416856; (TS28, RT-PCR) PMID:15112104; 1 more
- H2-M2: (TS28, RT-PCR) PMID:18416856
- H2-M3: (TS28, RT-PCR) PMID:18416856; (TS22, RT-PCR) PMID:18416856
- H2-Q1: (TS28, RT-PCR) PMID:18416856; (TS22, RT-PCR) PMID:18416856
- H2-Q10: (TS28, RT-PCR) PMID:18416856; (TS22, RT-PCR) PMID:18416856
- H2-Q2: (TS28, RT-PCR) PMID:18416856; (TS22, RT-PCR) PMID:18416856
- H2-Q4: (TS28, RT-PCR) PMID:18416856; (TS22, RT-PCR) PMID:18416856
- H2-Q5: (TS28, RT-PCR) PMID:18416856; (TS22, RT-PCR) PMID:18416856; 1 more
- H2-Q6: (TS28, RT-PCR) PMID:18416856; (TS22, RT-PCR) PMID:18416856
- H2-Q7: (TS28, RT-PCR) PMID:18416856; (TS22, RT-PCR) PMID:18416856
- H2-T11-ps: (TS22, RT-PCR) PMID:18416856
- H2-T22: (TS28, RT-PCR) PMID:18416856; (TS22, RT-PCR) PMID:18416856
- H2-T23: (TS22, RT-PCR) PMID:18416856; (TS28, RT-PCR) PMID:18416856
- H2-T24: (TS22, RT-PCR) PMID:18416856; (TS28, RT-PCR) PMID:18416856
- H2-T27 (histocompatibility 2, T region locus 27): (TS22, RT-PCR) PMID:18416856; (TS28, RT-PCR) PMID:18416856
- H2-T5: (TS22, RT-PCR) PMID:18416856
- H2-T7: (TS22, RT-PCR) PMID:18416856
- H2ax: (TS22, immunohistochemistry) PMID:27798842; (TS24, RNA in situ) PMID:15226823; 1 more
- H2bc4 (H2B clustered histone 4): (TS28, RT-PCR) PMID:12466854; (TS22, RNA in situ) PMID:14681479
- H3c2: (TS28, RT-PCR) PMID:26159997
- H3c6: (TS28, RT-PCR) PMID:26159997
- H3f3a (H3.3 histone A): (TS28, RT-PCR) PMID:26159997; (TS28, northern) PMID:9415489; 2 more
- H3f3b: (TS28, RT-PCR) PMID:26159997
- H4c1: (TS28, RT-PCR) PMID:21605641; (TS27, RT-PCR) PMID:21605641
- H4c11: (TS28, RT-PCR) PMID:21605641; (TS27, RT-PCR) PMID:21605641
- H4c12: (TS28, RT-PCR) PMID:21605641; (TS27, RT-PCR) PMID:21605641
- H4c14: (TS27, RT-PCR) PMID:21605641; (TS28, RT-PCR) PMID:21605641
- H4c16: (TS28, RT-PCR) PMID:21605641; (TS27, RT-PCR) PMID:21605641
- H4c17: (TS27, RT-PCR) PMID:21605641; (TS28, RT-PCR) PMID:21605641
- H4c2: (TS27, RT-PCR) PMID:21605641; (TS28, RT-PCR) PMID:21605641
- H4c3: (TS28, RT-PCR) PMID:21605641; (TS27, RT-PCR) PMID:21605641
- H4c4: (TS27, RT-PCR) PMID:21605641; (TS28, RT-PCR) PMID:21605641
- H4c6: (TS28, RT-PCR) PMID:21605641; (TS27, RT-PCR) PMID:21605641
- H4c8: (TS27, RT-PCR) PMID:21605641; (TS28, RT-PCR) PMID:21605641
- H4c9: (TS28, RT-PCR) PMID:21605641; (TS27, RT-PCR) PMID:21605641
- H6pd: (TS25, RT-PCR) PMID:27215380; (TS22, RNA in situ) PMID:14681479
- Habp2: (TS23, RNA in situ) PMID:21267068
- Hacd1: (TS19, RNA in situ) PMID:10644438; (TS22, RNA in situ) PMID:10644438; 2 more
- Hacd3: (TS21, RT-PCR) PMID:17431699; (TS28, RT-PCR) PMID:17431699
- Hacl1: (TS26, northern) PMID:11171065; (TS28, knock-in reporter) PMID:24194600; 2 more
- Hadh (hydroxyacyl-Coenzyme A dehydrogenase): (TS22, RNA in situ) PMID:14681479; (TS28, RT-PCR); 1 more
- Hadha: (TS26, western) PMID:28188211; (TS27, northern) PMID:11390422; 2 more
- Hadhb: (TS28, western) PMID:11390422; (TS27, western) PMID:11390422; 1 more
- Hagh: (TS22, RNA in situ) PMID:14681479
- Hal: (TS22, RNA in situ) PMID:14681479
- Hamp: (TS27, RNA in situ) PMID:18664504; (TS16, RNA in situ) PMID:18664504; 9 more
- Hamp2: (TS22, RT-PCR) PMID:22260730; (TS28, northern) PMID:11930010; 6 more
- Hand1: (TS17, RNA in situ) PMID:20059953; (TS17, RNA in situ) PMID:24146773; 1 more
- Hand2: (TS28, northern) PMID:7671815; (TS28, RT-PCR) PMID:31273086
- Hand2os1: (TS28, RT-PCR) PMID:31273086
- Hao1: (TS22, RNA in situ) PMID:14681479
- Hapln4: (TS28, northern) PMID:14550776
- Hars1: (TS28, RT-PCR); (TS22, RNA in situ) PMID:14681479
- Hat1: (TS23, RNA in situ) PMID:21267068
- Haus6: (TS22, RNA in situ) PMID:14681479
- Havcr1: (TS20, RT-PCR) PMID:24316337; (TS18, RT-PCR) PMID:24316337
- Havcr2: (TS18, RT-PCR) PMID:24316337; (TS20, RT-PCR) PMID:24316337
- Hba: (TS28, northern) PMID:8838797; (TS24, RT-PCR) PMID:31813828; 1 more
- Hba-a1: (TS18, RT-PCR) PMID:10943842; (TS22, RT-PCR) PMID:12920035; 4 more
- Hba-a2: (TS22, RT-PCR) PMID:16002065; (TS21, RT-PCR) PMID:18687678
- Hba-x: (TS18, RT-PCR) PMID:10943842; (TS21, RT-PCR) PMID:18687678; 5 more
- Hbb: (TS28, northern) PMID:9887097; (TS20, RT-PCR) PMID:15914564
- Hbb-b1: (TS20, nuclease S1) PMID:11060036; (TS20, nuclease S1) PMID:15847847; 30 more
- Hbb-b2: (TS23, RT-PCR) PMID:16462943; (TS23, RT-PCR) PMID:7557375; 12 more
- Hbb-bh1: (TS19, RT-PCR) PMID:25952549; (TS26, RT-PCR) PMID:16462943; 16 more
- Hbb-bh2: (TS20, knock-in reporter) PMID:24194600; (TS28, knock-in reporter) PMID:24194600
- Hbb-bs: (TS22, RT-PCR) PMID:8649401; (TS25, RT-PCR) PMID:7557375; 1 more
- Hbb-bt: (TS20, RT-PCR) PMID:29866654; (TS23, RT-PCR) PMID:7557375; 2 more
- Hbb-y: (TS22, RT-PCR) PMID:8649401; (TS26, RT-PCR) PMID:16462943; 16 more
- Hbp1: (TS23, RNA in situ) PMID:21267068
- Hbq1a: (TS28, knock-in reporter) PMID:24194600
- Hbs1l: (TS28, western) PMID:30707697
- Hc: (TS28, RT-PCR) PMID:8138038; (TS28, knock-in reporter) PMID:24194600; 5 more
- Hccs: (TS28, RT-PCR)
- Hcfc1: (TS24, western) PMID:37813816
- Hcrtr1: (TS28, RT-PCR) PMID:15256537; (TS28, RT-PCR)
- Hcrtr2: (TS28, RT-PCR) PMID:15256537
- Hdac1: (TS21, RNA in situ) PMID:20979029; (TS19, RNA in situ) PMID:20979029
- Hdac10: (TS28, knock-in reporter) PMID:24194600; (TS28, northern) PMID:11677242
- Hdac2: (TS19, RNA in situ) PMID:20979029; (TS21, RNA in situ) PMID:20979029
- Hdac3: (TS21, RNA in situ) PMID:20979029; (TS19, RNA in situ) PMID:20979029
- Hdac6: (TS28, western) PMID:21791548
- Hdac9: (TS28, northern) PMID:11390982
- Hdc: (TS22, RNA in situ) PMID:14681479
- Hdgf: (TS28, western) PMID:18570251
- Heatr1: (TS23, RNA in situ) PMID:21267068
- Hectd1 (HECT domain E3 ubiquitin protein ligase 1): (TS28, RT-PCR) PMID:31301385
- Hectd4: (TS23, RNA in situ) PMID:21267068; (TS22, RT-PCR) PMID:20168089
- Heg1 (heart development protein with EGF-like domains 1): (TS28, knock-in reporter) PMID:24194600
- Hells: (TS22, RT-PCR) PMID:8647447; (TS20, RT-PCR) PMID:8647447; 6 more
- Helz2: (TS22, RNA in situ) PMID:14681479
- Hemgn: (TS19, RNA in situ) PMID:11404085; (TS22, RNA in situ) PMID:11404085; 2 more
- Hemk2: (TS28, RT-PCR) PMID:12466854
- Herc1: (TS23, RNA in situ) PMID:21267068
- Herc2: (TS28, RT-PCR) PMID:27528230
- Herc6: (TS28, RT-PCR) PMID:30733279
- Herpud2: (TS28, knock-in reporter) PMID:24194600
- Hes1: (TS27, RT-PCR) PMID:14702043
- Hes3: (TS22, RNA in situ) PMID:9152013; (TS22, RNA in situ) PMID:14681479
- Hesx1: (TS22, RNase protection) PMID:7876132; (TS24, RNase protection) PMID:7876132
- Hexb (hexosaminidase B): (TS23, RT-PCR) PMID:19865483; (TS19, RT-PCR) PMID:19865483; 3 more
- Hexim1: (TS23, western) PMID:17459355; (TS28, western) PMID:17459355; 3 more
- Hey1: (TS28, northern) PMID:10860664
- Hey2: (TS28, northern) PMID:10860664; (TS28, northern) PMID:10692439; 1 more
- Heyl: (TS28, knock-in reporter) PMID:24194600
- Hgd: (TS22, RNA in situ) PMID:14681479
- Hgf: (TS21, RT-PCR) PMID:11438667; (TS28, northern) PMID:17170214; 17 more
- Hgfac: (TS28, northern) PMID:11032833; (TS27, immunohistochemistry) PMID:12923239; 2 more
- Hgs: (TS28, northern) PMID:7565774; (TS28, western) PMID:26115514; 1 more
- Hhex: (TS20, RNA in situ) PMID:9599004; (TS23, RNA in situ) PMID:9599004; 2 more
- Hhip: (TS28, RT-PCR) PMID:31202927
- Hibadh: (TS28, knock-in reporter) PMID:24194600
- Hic1: (TS28, RT-PCR) PMID:21309068
- Hif1a: (TS28, northern) PMID:11914036; (TS28, northern) PMID:9113979; 10 more
- Hif1an: (TS28, western) PMID:20399150
- Higd2a: (TS24, RNA in situ) PMID:15226823; (TS28, knock-in reporter) PMID:24194600
- Hikeshi: (TS28, RT-PCR) PMID:16157679
- Hinfp: (TS27, RT-PCR) PMID:21605641; (TS28, knock-in reporter) PMID:21605641; 2 more
- Hint1: (TS28, western) PMID:9770345
- Hint2: (TS28, RT-PCR) PMID:12748294
- Hint3 (histidine triad nucleotide binding protein 3): (TS28, RT-PCR) PMID:12748294
- Hip1r: (TS28, northern) PMID:10613908; (TS28, western) PMID:10613908
- Hipk2: (TS22, RNA in situ) PMID:14681479; (TS28, RT-PCR) PMID:11798164; 1 more
- Hira: (TS28, RNase protection) PMID:9063745; (TS28, RT-PCR) PMID:9063745; 2 more
- Hivep1: (TS27, northern) PMID:10825206
- Hivep2: (TS19, RNA in situ) PMID:20059953; (TS17, RNA in situ) PMID:20059953
- Hjv: (TS27, northern) PMID:14749425; (TS28, western) PMID:24904115
- Hk1: (TS22, RNA in situ) PMID:17626619; (TS22, RNA in situ) PMID:14681479; 12 more
- Hk2: (TS25, RT-PCR) PMID:37545422; (TS25, RT-PCR) PMID:27215380; 11 more
- Hk3: (TS22, RNA in situ) PMID:17626619; (TS25, RT-PCR) PMID:27215380
- Hkdc1: (TS22, RNA in situ) PMID:14681479; (TS25, RT-PCR) PMID:37545422; 4 more
- Hlcs: (TS28, RT-PCR) PMID:12466854
- Hltf: (TS24, knock-in reporter) PMID:22452792; (TS28, knock-in reporter) PMID:22452792
- Hlx: (TS28, RNase protection) PMID:1672660; (TS19, RNA in situ) PMID:8901056; 8 more
- Hmbs: (TS21, RT-PCR) PMID:19210546; (TS22, RT-PCR) PMID:20508144; 3 more
- Hmces: (TS28, RT-PCR) PMID:29020633
- Hmg20b: (TS28, northern) PMID:10486208
- Hmga1: (TS28, northern) PMID:10767541; (TS20, RNA in situ) PMID:8957086; 2 more
- Hmga2 (high mobility group AT-hook 2): (TS27, northern) PMID:8918814; (TS22, immunohistochemistry) PMID:24931605; 1 more
- Hmgb1: (TS24, immunohistochemistry) PMID:19679874; (TS28, RT-PCR) PMID:9598312; 1 more
- Hmgb2: (TS19, RNA in situ) PMID:20059953
- Hmgb3: (TS24, RNA in situ) PMID:15226823; (TS28, RT-PCR) PMID:9598312
- Hmgcl: (TS22, RNA in situ) PMID:14681479; (TS23, RNA in situ) PMID:21267068
- Hmgcr: (TS28, RT-PCR) PMID:14662765
- Hmgcs1: (TS28, RT-PCR) PMID:14662765; (TS22, RNA in situ) PMID:14681479
- Hmgcs2: (TS23, RNA in situ) PMID:21267068; (TS27, RT-PCR) PMID:21088282; 8 more
- Hmgn1: (TS22, RNA in situ) PMID:14681479; (TS22, RNA in situ) PMID:12466854; 1 more
- Hmgn2: (TS25, RNA in situ) PMID:9727833; (TS22, RNA in situ) PMID:9727833
- Hmgn5 (high-mobility group nucleosome binding domain 5): (TS28, northern) PMID:10692437
- Hmox1: (TS28, northern) PMID:15081633; (TS17, western) PMID:40468068; 11 more
- Hmox2 (heme oxygenase 2): (TS28, western) PMID:37480265; (TS22, RNA in situ) PMID:14681479; 4 more
- Hnf1a (HNF1 homeobox A): (TS28, RT-PCR) PMID:15005571; (TS18, RNA in situ) PMID:1685988; 18 more
- Hnf1aos1: (TS28, RT-PCR) PMID:29716997
- Hnf1b (HNF1 homeobox B): (TS25, RNA in situ) PMID:1685890; (TS19, RNA in situ) PMID:1685890; 11 more
- Hnf4a: (TS27, western) PMID:11731232; (TS27, western) PMID:19865483; 91 more
- Hnf4aos: (TS28, RT-PCR) PMID:29716997
- Hnrnpa1 (heterogeneous nuclear ribonucleoprotein A1): (TS28, western) PMID:28077597; (TS28, RT-PCR) PMID:28077597
- Hnrnpa2b1: (TS28, western) PMID:28077597; (TS28, RT-PCR) PMID:28077597
- Hnrnpab: (TS17, RNA in situ) PMID:24146773; (TS17, RNA in situ) PMID:20059953
- Hnrnpd: (TS24, western) PMID:11103939; (TS28, western) PMID:11103939; 1 more
- Hnrnpdl (heterogeneous nuclear ribonucleoprotein D-like): (TS22, RNA in situ) PMID:14681479
- Hnrnph1 (heterogeneous nuclear ribonucleoprotein H1): (TS21, northern) PMID:11404082; (TS19, northern) PMID:11404082
- Hnrnpk: (TS28, northern) PMID:19170760; (TS28, northern) PMID:9185665
- Hnrnpl (heterogeneous nuclear ribonucleoprotein L): (TS28, RT-PCR) PMID:37148985
- Hnrnpm: (TS28, RT-PCR) PMID:15112104
- Homer2: (TS28, RT-PCR) PMID:10493740
- Homez: (TS28, northern) PMID:12925734
- Hopx: (TS28, northern) PMID:12297046
- Hoxa1: (TS28, northern) PMID:2891503
- Hoxa2: (TS26, western) PMID:10789828; (TS22, RNA in situ) PMID:14681479
- Hoxa5: (TS28, RT-PCR) PMID:28363633; (TS28, RT-PCR) PMID:12163409; 1 more
- Hoxa9: (TS28, RT-PCR) PMID:15161102; (TS23, RT-PCR) PMID:9657735; 3 more
- Hoxb: (TS28, northern) PMID:3000607
- Hoxb2 (homeobox B2): (TS26, northern) PMID:1972280; (TS28, northern) PMID:1972280
- Hoxb3: (TS28, northern) PMID:1582411; (TS22, northern) PMID:1582411
- Hoxb3os (homeobox B3 and homeobox B2, opposite strand): (TS28, RT-PCR) PMID:29716997
- Hoxb5: (TS24, RT-PCR) PMID:16870358; (TS24, RT-PCR) PMID:9108390; 12 more
- Hoxb6: (TS23, RT-PCR) PMID:9108390; (TS21, RT-PCR) PMID:9108390; 6 more
- Hoxb7: (TS21, RT-PCR) PMID:9108390; (TS25, RT-PCR) PMID:9108390; 8 more
- Hoxb8: (TS28, northern) PMID:3000607; (TS21, RT-PCR) PMID:29973370; 2 more
- Hoxc10: (TS28, RNase protection) PMID:1353983
- Hoxc6: (TS20, RNA in situ) PMID:7905473; (TS28, RT-PCR); 1 more
- Hoxc8: (TS28, RT-PCR)
- Hoxc9: (TS19, RT-PCR) PMID:19998061; (TS20, RT-PCR) PMID:19998061; 3 more
- Hoxd3: (TS20, RNA in situ) PMID:7710686
- Hoxd3os: (TS20, RNA in situ) PMID:7710686
- Hoxd3os1: (TS28, RT-PCR) PMID:29716997
- Hp: (TS20, RT-PCR) PMID:9300815; (TS24, RT-PCR) PMID:9300815; 8 more
- Hpd: (TS22, RNA in situ) PMID:14681479; (TS22, RT-PCR) PMID:25857663
- Hpgd: (TS22, RNA in situ) PMID:14681479; (TS28, northern) PMID:31772225
- Hpgds (hematopoietic prostaglandin D synthase): (TS22, RNA in situ) PMID:14681479
- Hpn: (TS28, RNA in situ) PMID:12744720; (TS23, RNA in situ) PMID:21267068; 6 more
- Hprt1: (TS22, RNA in situ) PMID:14681479
- Hpx: (TS28, RT-PCR) PMID:8579576; (TS28, RNA in situ) PMID:8579576
- Hras: (TS22, RT-PCR) PMID:12589428; (TS22, western) PMID:35904492; 5 more
- Hrc (histidine rich calcium binding protein): (TS28, RT-PCR) PMID:15777620
- Hs6st1: (TS22, RNA in situ) PMID:14681479; (TS23, RNA in situ) PMID:21267068
- Hs6st2: (TS17, RNA in situ) PMID:15499561
- Hsd11b1: (TS22, RNA in situ) PMID:14681479
- Hsd11b2 (hydroxysteroid 11-beta dehydrogenase 2): (TS28, RT-PCR) PMID:15537664
- Hsd17b1: (TS28, northern) PMID:9224647
- Hsd17b10: (TS22, RNA in situ) PMID:14681479
- Hsd17b11 (hydroxysteroid (17-beta) dehydrogenase 11): (TS28, knock-in reporter) PMID:24194600
- Hsd17b12: (TS22, RNA in situ) PMID:14681479
- Hsd17b2: (TS28, northern) PMID:9224647
- Hsd17b4: (TS28, northern) PMID:11171065; (TS28, northern) PMID:9224647; 7 more
- Hsd17b7: (TS22, RNA in situ) PMID:14681479
- Hsd17b8: (TS28, RT-PCR) PMID:15112104
- Hsd3b1: (TS25, western) PMID:8647315; (TS23, western) PMID:8647315; 8 more
- Hsd3b2: (TS25, RT-PCR) PMID:8647315; (TS28, RT-PCR) PMID:8647315; 1 more
- Hsd3b3: (TS27, RT-PCR) PMID:8647315; (TS23, RT-PCR) PMID:8647315; 5 more
- Hsd3b4: (TS28, RT-PCR) PMID:8647315; (TS22, RNA in situ) PMID:14681479
- Hsd3b5: (TS28, western) PMID:8647315; (TS28, RT-PCR); 1 more
- Hsd3b6 (hydroxy-delta-5-steroid dehydrogenase, 3 beta- and steroid delta-isomerase 6): (TS22, RNA in situ) PMID:14681479
- Hsd3b7: (TS22, RNA in situ) PMID:14681479; (TS23, RNA in situ) PMID:21267068
- Hsd3b8: (TS22, RNA in situ) PMID:14681479
- Hsd3b9: (TS22, RNA in situ) PMID:14681479
- Hsf1: (TS28, RT-PCR) PMID:21690297; (TS28, knock-in reporter) PMID:24194600
